PMC9650879-12957 2022 2823 MOESM4 ESM.xlsx-Sheet1-Table S4 Gene List Of Positively And Differentially Co-Expressed Genes Of ZNF71 ZNF71
Homo sapiens, Enrichr library Rummagene transcription factors

Study: PMC9650879
Set type: gene sets mined from supplementary tables of open-access papers
Resource: https://rummagene.com/

Genes (87):
- ABLIM2 (actin binding LIM protein family member 2)
- ADAMTS19 (ADAM metallopeptidase with thrombospondin type 1 motif 19)
- ADM2 (adrenomedullin 2)
- AFF3 (ALF transcription elongation factor 3)
- AMOTL2 (angiomotin like 2)
- ARHGAP6 (Rho GTPase activating protein 6)
- ARHGEF2 (Rho/Rac guanine nucleotide exchange factor 2)
- ARMCX1 (armadillo repeat containing X-linked 1)
- ASXL3 (ASXL transcriptional regulator 3)
- C2CD2L (C2CD2 like)
- CADM1 (cell adhesion molecule 1)
- CCDC85A (coiled-coil domain containing 85A)
- CDC42BPG (CDC42 binding protein kinase gamma)
- CRELD1 (CRELD disulfide isomerase 1)
- CYB561D2 (cytochrome b561 family member D2)
- DENND2A (DENN domain containing 2A)
- FGL2 (fibrinogen like 2)
- FLI1 (Fli-1 proto-oncogene, ETS transcription factor)
- FOXF1 (forkhead box F1)
- FOXO3 (forkhead box O3)
- GDF7 (growth differentiation factor 7)
- GIMAP1 (GTPase, IMAP family member 1)
- GIMAP7 (GTPase, IMAP family member 7)
- GIMAP8 (GTPase, IMAP family member 8)
- GRIK3 (glutamate ionotropic receptor kainate type subunit 3)
- HAND2 (heart and neural crest derivatives expressed 2)
- HERC1 (HECT and RLD domain containing E3 ubiquitin protein ligase family member 1)
- ID4 (inhibitor of DNA binding 4)
- IGFBP5 (insulin like growth factor binding protein 5)
- IL17RD (interleukin 17 receptor D)
- ITGA10 (integrin subunit alpha 10)
- KALRN (kalirin RhoGEF kinase)
- KBTBD11 (kelch repeat and BTB domain containing 11)
- KCNK5 (potassium two pore domain channel subfamily K member 5)
- KDM3B (lysine demethylase 3B)
- KLHL3 (kelch like family member 3)
- LMO2 (LIM domain only 2)
- MAN2B2 (mannosidase alpha class 2B member 2)
- MPRIP (myosin phosphatase Rho interacting protein)
- NDST1 (N-deacetylase and N-sulfotransferase 1)
- NMRK1 (nicotinamide riboside kinase 1)
- NR2F1 (nuclear receptor subfamily 2 group F member 1)
- NUDT16 (nudix hydrolase 16)
- OSBPL10 (oxysterol binding protein like 10)
- OSR1 (odd-skipped related transcription factor 1)
- PCBP4 (poly(rC) binding protein 4)
- PCDH9 (protocadherin 9)
- PKNOX2 (PBX/knotted 1 homeobox 2)
- PLEKHG1 (pleckstrin homology and RhoGEF domain containing G1)
- POLR3GL (RNA polymerase III subunit GL)
- PTPN23 (protein tyrosine phosphatase non-receptor type 23)
- RAB9B (RAB9B, member RAS oncogene family)
- RASL12 (RAS like family 12)
- RASSF2 (Ras association domain family member 2)
- RGS14 (regulator of G protein signaling 14)
- RSPO3 (R-spondin 3)
- S1PR1 (sphingosine-1-phosphate receptor 1)
- SCML4 (Scm polycomb group protein like 4)
- SCN4B (sodium voltage-gated channel beta subunit 4)
- SCRIB (scribble planar cell polarity protein)
- SERTAD4 (SERTA domain containing 4)
- SNED1 (sushi, nidogen and EGF like domains 1)
- SOX8 (SRY-box transcription factor 8)
- SP5 (Sp5 transcription factor)
- SPRY3 (sprouty RTK signaling antagonist 3)
- SPTBN4 (spectrin beta, non-erythrocytic 4)
- STK11IP (serine/threonine kinase 11 interacting protein)
- TAL1 (TAL bHLH transcription factor 1, erythroid differentiation factor)
- TINF2 (TERF1 interacting nuclear factor 2)
- TMX4 (thioredoxin related transmembrane protein 4)
- TRIM56 (tripartite motif containing 56)
- VIPR2 (vasoactive intestinal peptide receptor 2)
- XYLT1 (xylosyltransferase 1)
- ZBTB20 (zinc finger and BTB domain containing 20)
- ZFP28 (ZFP28 zinc finger protein)
- ZFYVE28 (zinc finger FYVE-type containing 28)
- ZIK1 (zinc finger protein interacting with K protein 1)
- ZNF160 (zinc finger protein 160)
- ZNF329 (zinc finger protein 329)
- ZNF347 (zinc finger protein 347)
- ZNF420 (zinc finger protein 420)
- ZNF582 (zinc finger protein 582)
- ZNF583 (zinc finger protein 583)
- ZNF665 (zinc finger protein 665)
- ZNF790 (zinc finger protein 790)
- ZNF880 (zinc finger protein 880)
- ZSCAN18 (zinc finger and SCAN domain containing 18)
